glycine metabolic process
Caenorhabditis elegans, Gene Ontology annotations

The chemical reactions and pathways involving glycine, aminoethanoic acid.

Identifier: GO:0006544
Synonyms: glycine metabolism
Parent terms: is a proteinogenic amino acid metabolic process
Child terms with annotated genes: glycine biosynthetic process (3); glycine catabolic process (5)
Aspect: biological process
Evidence codes: IEA electronic annotation

Genes annotated directly (1):
- gldc-1 (Glycine cleavage system P protein): involved in, IEA

Further genes annotated to more specific terms (7):
agxt-1, gcsh-1, gcsh-2, gcst-1, M04B2.4, mel-32, R102.4
